PRKAG2 (Homo sapiens): relations recorded in MSigDB transcription factor motif sets

PRKAG2 has its expression controlled by ELK1; ETS1; ETS2; FOXO4; GABPA; GABPB2; KAT2B; MAX; MYC; MYOD1; TCF3; VDR.